Preribosome
Homo sapiens, Enrichr library Jensen COMPARTMENTS

Set type: proteins located in a subcellular compartment
Resource: http://compartments.jensenlab.org/

Genes (70):
FBL UTP6 PES1 WDR74 NIP7 RRS1 KRR1 TEX10 TSR1 WDR37 PDCD11 WDR46 NGDN NOL6 NOC4L NOP58 RRP15 RRP9 CMSS1 NSA2 MPHOSPH10 RRP1 MDN1 CCDC86 UTP14C
TBL3 AAMP RRP7A HEATR1 WDR12 EBNA1BP2 MRTO4 BOP1 IMP3 UTP14A LTV1 RPLP1 DCAF13 UTP25 NOC2L WDR36 FCF1 PPAN NOP14 FTSJ3 UTP3 UTP20 UTP18 RPLP2 RRP36
LAS1L SRFBP1 NOP56 PIN4 WDR3 RPLP0 RSL1D1 RPS7 BMS1 SNU13 UTP23 IMP4 RPSA ZNF622 PWP2 RRP1B EIF6 NOB1 RPF1 UTP11
